# Neonatal death

Organism: Homo sapiens
Source: Human Phenotype Ontology gene annotations

Death within the first 28 days of life.

Genes with this phenotype in their diseases (91):
- AARS2 (alanyl-tRNA synthetase 2, mitochondrial): combined oxidative phosphorylation defect type 8 (OMIM:614096, 1/2)
- ABCA12 (ATP binding cassette subfamily A member 12): autosomal recessive congenital ichthyosis 4B (OMIM:242500, 2/12)
- ABCA3 (ATP binding cassette subfamily A member 3): interstitial lung disease due to ABCA3 deficiency (OMIM:610921, 11/21)
- ACTA1 (actin alpha 1, skeletal muscle): congenital myopathy 2B (OMIM:620265, 2/2)
- ADCY6 (adenylate cyclase 6): lethal congenital contracture syndrome 8 (OMIM:616287, 1/2)
- ALG8 (ALG8 alpha-1,3-glucosyltransferase): ALG8-congenital disorder of glycosylation (OMIM:608104, 1/3)
- AP1S1 (adaptor related protein complex 1 subunit sigma 1): MEDNIK syndrome (OMIM:609313, 1/6)
- ATAD3A (ATPase family AAA domain containing 3A): pontocerebellar hypoplasia, hypotonia, and respiratory insufficiency syndrome, neonatal lethal (OMIM:618810, 15/26)
- ATP1A2 (ATPase Na+/K+ transporting subunit alpha 2): fetal akinesia, respiratory insufficiency, microcephaly, polymicrogyria, and dysmorphic facies (OMIM:619602, 2/2)
- ATP5F1A (ATP synthase F1 subunit alpha): mitochondrial complex V (ATP synthase) deficiency, nuclear type 4B (OMIM:615228, 2/2)
- BCS1L (BCS1 ubiquinol-cytochrome c reductase complex chaperone): mitochondrial complex III deficiency nuclear type 1 (OMIM:124000, 1/2)
- CDK5 (cyclin dependent kinase 5): lissencephaly 7 with cerebellar hypoplasia (OMIM:616342)
- CEP55 (centrosomal protein 55): multinucleated neurons-anhydramnios-renal dysplasia-cerebellar hypoplasia-hydranencephaly syndrome (OMIM:236500, 2/12)
- CNTNAP1 (contactin associated protein 1): congenital hypomyelinating neuropathy 3 (OMIM:618186, 2/3)
- CRLS1 (cardiolipin synthase 1): combined oxidative phosphorylation deficiency 57 (OMIM:620167, 1/4)
- CTSD (cathepsin D): neuronal ceroid lipofuscinosis 10 (OMIM:610127, 1/4)
- DONSON (DNA replication fork stabilization factor DONSON): microcephaly-micromelia syndrome (OMIM:251230)
- DSP (desmoplakin): lethal acantholytic epidermolysis bullosa (OMIM:609638, 4/4)
- EDNRB (endothelin receptor type B): ABCD syndrome (OMIM:600501, 1/1)
- EFEMP2 (EGF-like fibulin extracellular matrix protein 2): cutis laxa, autosomal recessive, type 1B (OMIM:614437, 2/2)
- ETFA (electron transfer flavoprotein subunit alpha): multiple acyl-CoA dehydrogenase deficiency (OMIM:231680)
- ETFB (electron transfer flavoprotein subunit beta): multiple acyl-CoA dehydrogenase deficiency (OMIM:231680)
- ETFDH (electron transfer flavoprotein dehydrogenase): multiple acyl-CoA dehydrogenase deficiency (OMIM:231680)
- FAM20C (FAM20C golgi associated secretory pathway kinase): lethal osteosclerotic bone dysplasia (OMIM:259775)
- FGA (fibrinogen alpha chain): congenital afibrinogenemia (OMIM:202400, 2/10)
- FGB (fibrinogen beta chain): congenital afibrinogenemia (OMIM:202400, 2/10)
- FGFR3 (fibroblast growth factor receptor 3): thanatophoric dysplasia type 2 (OMIM:187601); thanatophoric dysplasia type 1 (OMIM:187600); severe achondroplasia-developmental delay-acanthosis nigricans syndrome (OMIM:616482, 1/4)
- FGG (fibrinogen gamma chain): congenital afibrinogenemia (OMIM:202400, 2/10)
- FLNB (filamin B): Boomerang dysplasia (OMIM:112310); atelosteogenesis type I (OMIM:108720)
- FOXF1 (forkhead box F1): alveolar capillary dysplasia with misalignment of pulmonary veins (OMIM:265380, 10/13)
- GAD1 (glutamate decarboxylase 1): developmental and epileptic encephalopathy 89 (OMIM:619124, 1/11)
- GATC (glutamyl-tRNA amidotransferase subunit C): combined oxidative phosphorylation deficiency 42 (OMIM:618839, 3/9)
- GBA1 (glucosylceramidase beta 1): Gaucher disease perinatal lethal (OMIM:608013, 1/1); Fetal Gaucher disease (ORPHA:85212, very frequent)
- GET3 (guided entry of tail-anchored proteins factor 3, ATPase): dilated cardiomyopathy 2H (OMIM:620203, 2/2)
- GLE1 (GLE1 RNA export mediator): lethal congenital contracture syndrome 1 (OMIM:253310); lethal arthrogryposis-anterior horn cell disease syndrome (OMIM:611890)
- GLI3 (GLI family zinc finger 3): Pallister-Hall syndrome (OMIM:146510)
- GLUL (glutamate-ammonia ligase): congenital brain dysgenesis due to glutamine synthetase deficiency (OMIM:610015, 2/2)
- GPHN (gephyrin): sulfite oxidase deficiency due to molybdenum cofactor deficiency type C (OMIM:615501, 3/3)
- HADHB (hydroxyacyl-CoA dehydrogenase trifunctional multienzyme complex subunit beta): mitochondrial trifunctional protein deficiency 2 (OMIM:620300, 1/5)
- HSPG2 (heparan sulfate proteoglycan 2): Silverman-Handmaker type dyssegmental dysplasia (OMIM:224410, 1/1)
- HTRA2 (HtrA serine peptidase 2): 3-methylglutaconic aciduria type 8 (OMIM:617248, 1/5)
- IFT56 (intraflagellar transport 56): biliary, renal, neurologic, and skeletal syndrome (OMIM:619534, 1/6)
- IL6ST (interleukin 6 cytokine family signal transducer): Stuve-Wiedemann syndrome 2 (OMIM:619751, 3/6)
- INTU (inturned planar cell polarity protein): short-rib thoracic dysplasia 20 with polydactyly (OMIM:617925, 2/2)
- ITGA6 (integrin subunit alpha 6): epidermolysis bullosa, junctional 6, with pyloric atresia (OMIM:619817, 1/1)
- JAM3 (junctional adhesion molecule 3): porencephaly-microcephaly-bilateral congenital cataract syndrome (OMIM:613730, 2/6)
- LBR (lamin B receptor): Greenberg dysplasia (OMIM:215140)
- LMOD1 (leiomodin 1): megacystis-microcolon-intestinal hypoperistalsis syndrome 3 (OMIM:619362, 1/1)
- LMOD2 (leiomodin 2): cardiomyopathy, dilated, 2G (OMIM:619897, 2/2)
- LMOD3 (leiomodin 3): nemaline myopathy 10 (OMIM:616165, 7/21)
- MBTPS2 (membrane bound transcription factor peptidase, site 2): IFAP syndrome 1, with or without BRESHECK syndrome (OMIM:308205, 2/13); BRESEK syndrome (ORPHA:85284, frequent)
- MDFIC (MyoD family inhibitor domain containing): lymphatic malformation 12 (OMIM:620014, 1/7)
- MOCS2 (molybdenum cofactor synthesis 2): sulfite oxidase deficiency due to molybdenum cofactor deficiency type B1 (OMIM:252160, 1/1)
- MRPS16 (mitochondrial ribosomal protein S16): combined oxidative phosphorylation defect type 2 (OMIM:610498, 1/1)
- NDUFAF4 (NADH:ubiquinone oxidoreductase complex assembly factor 4): mitochondrial complex I deficiency, nuclear type 15 (OMIM:618237, 3/9)
- NDUFB10 (NADH:ubiquinone oxidoreductase subunit B10): mitochondrial complex 1 deficiency, nuclear type 35 (OMIM:619003, 1/1)
- NDUFB11 (NADH:ubiquinone oxidoreductase subunit B11): mitochondrial complex I deficiency, nuclear type 30 (OMIM:301021, 1/1)
- NDUFS6 (NADH:ubiquinone oxidoreductase subunit S6): mitochondrial complex I deficiency, nuclear type 9 (OMIM:618232, 2/2)
- NEB (nebulin): arthrogryposis multiplex congenita-6 (OMIM:619334, 2/5)
- NFU1 (NFU1 iron-sulfur cluster scaffold): multiple mitochondrial dysfunctions syndrome 1 (OMIM:605711, 3/4)
- NPHP3 (nephrocystin 3): Renal-Hepatic-Pancreatic Dysplasia 1 (OMIM:208540, 1/2)
- NUP88 (nucleoporin 88): fetal akinesia deformation sequence 4 (OMIM:618393, 1/3)
- PAICS (phosphoribosylaminoimidazole carboxylase and phosphoribosylaminoimidazolesuccinocarboxamide synthase): PHOSPHORIBOSYLAMINOIMIDAZOLE CARBOXYLASE DEFICIENCY (OMIM:619859, 2/2)
- PET100 (PET100 cytochrome c oxidase chaperone): mitochondrial complex IV deficiency, nuclear type 12 (OMIM:619055, 1/1)
- PEX10 (peroxisomal biogenesis factor 10): peroxisome biogenesis disorder 6A (Zellweger) (OMIM:614870, 1/1)
- PEX14 (peroxisomal biogenesis factor 14): peroxisome biogenesis disorder 13A (Zellweger) (OMIM:614887, 1/1)
- PHGDH (phosphoglycerate dehydrogenase): Neu-Laxova syndrome 1 (OMIM:256520, 1/3)
- PIP5K1C (phosphatidylinositol-4-phosphate 5-kinase type 1 gamma): lethal congenital contracture syndrome 3 (OMIM:611369)
- PKHD1 (PKHD1 ciliary IPT domain containing fibrocystin/polyductin): polycystic kidney disease 4 (OMIM:263200, occasional)
- PLEC (plectin): epidermolysis bullosa simplex 5C, with pyloric atresia (OMIM:612138, 2/2)
- PLS3 (plastin 3): hernia, anterior diaphragmatic (OMIM:306950)
- PPFIBP1 (PPFIB scaffold protein 1): neurodevelopmental disorder with seizures, microcephaly, and brain abnormalities (OMIM:620024, 1/3)
- QRSL1 (glutaminyl-tRNA amidotransferase subunit QRSL1): combined oxidative phosphorylation deficiency 40 (OMIM:618835, 3/9)
- RAD51C (RAD51 paralog C): Fanconi anemia complementation group O (OMIM:613390, 1/3)
- RARB (retinoic acid receptor beta): microphthalmia, syndromic 12 (OMIM:615524, 4/5)
- RBM10 (RNA binding motif protein 10): TARP syndrome (OMIM:311900, 3/3)
- RMND1 (required for meiotic nuclear division 1 homolog): combined oxidative phosphorylation defect type 11 (OMIM:614922, 1/5)
- SCN4A (sodium voltage-gated channel alpha subunit 4): congenital myopathy 22A, classic (OMIM:620351, 1/5)
- SDHD (succinate dehydrogenase complex subunit D): Mitochondrial Complex II Deficiency Nuclear Type 3 (OMIM:619167, 1/1)
- SFTPB (surfactant protein B): surfactant metabolism dysfunction, pulmonary, 1 (OMIM:265120, 3/5)
- SLC25A24 (solute carrier family 25 member 24): Fontaine progeroid syndrome (OMIM:612289, 2/4)
- SLC25A4 (solute carrier family 25 member 4): mitochondrial DNA depletion syndrome 12A (cardiomyopathic type), autosomal dominant (OMIM:617184, 2/7)
- STRA6 (signaling receptor and transporter of retinol STRA6): microphthalmia, syndromic 9 (OMIM:601186, 1/3)
- SUCLG1 (succinate-CoA ligase GDP/ADP-forming subunit alpha): mitochondrial DNA depletion syndrome 9 (OMIM:245400, 3/3)
- TARS2 (threonyl-tRNA synthetase 2, mitochondrial): combined oxidative phosphorylation defect type 21 (OMIM:615918, 2/2)
- TBXT (T-box transcription factor T): sacral agenesis-abnormal ossification of the vertebral bodies-persistent notochordal canal syndrome (OMIM:615709, 3/3)
- THSD1 (thrombospondin type 1 domain containing 1): lymphatic malformation 13 (OMIM:620244, 1/5)
- TMEM70 (transmembrane protein 70): mitochondrial complex V (ATP synthase) deficiency, nuclear type 2 (OMIM:614052, 8/25)
- WT1 (WT1 transcription factor): Denys-Drash syndrome (OMIM:194080, 1/1); Meacham Winn Culler Syndrome (OMIM:608978, 8/13)
- ZIC3 (Zic family zinc finger 3): VACTERL association, X-linked, with or without hydrocephalus (OMIM:314390, 1/1)
- ZMPSTE24 (zinc metallopeptidase STE24): restrictive dermopathy 1 (OMIM:275210, 8/8)

Identifier: HP:0003811
Synonyms: Neonatal lethal
Parent terms: is a Age of death
